GO term: very-low-density lipoprotein particle
Species: Bos taurus
Database: Gene Ontology annotations
Description: A triglyceride-rich lipoprotein particle that is typically composed of APOB100, APOE and APOCs and has a density of about 1.006 g/ml and a diameter of between 20-80 nm. It is found in blood and transports endogenous products (newly synthesized cholesterol and triglycerides) from the liver.
Identifier: GO:0034361
Synonyms: very-low-density lipoprotein complex; VLDL complex; VLDL particle
Parent terms: is a triglyceride-rich plasma lipoprotein particle
Aspect: cellular component
Evidence codes: IBA biological aspect of ancestor; IEA electronic annotation; ISS sequence or structural similarity

Genes annotated directly (7):
- APOA1 (apolipoprotein A1): part of, IEA; IBA
- APOA4 (apolipoprotein A4): part of, IBA; IEA
- APOB (apolipoprotein B): part of, IBA; IEA
- APOC2 (apolipoprotein C2): part of, IEA; IBA
- APOC3 (apolipoprotein C3): part of, IBA
- APOC4 (apolipoprotein C4): part of, IBA; IEA
- APOE (apolipoprotein E): part of, IBA; IEA; ISS

Genes annotated directly: part of, IEA (4):
APOA2, APOA5, APOH, PCYOX1
